L-cystine transport
Nakaseomyces glabratus CBS 138, Gene Ontology annotations

The directed movement of L-cystine (also known as dicysteine) into, out of or within a cell, or between cells, by means of some agent such as a transporter or pore.

Identifier: GO:0015811
Parent terms: is a sulfur amino acid transport; is a neutral amino acid transport; is a L-amino acid transport; is a modified amino acid transport
Aspect: biological process
Evidence codes: IMP mutant phenotype

Genes annotated directly (1):
- CYN1 (amino acid permease): acts upstream of or within, IMP PMID:21507960
